Disease: subacute sclerosing panencephalitis
Species: Caenorhabditis elegans
Database: Alliance of Genome Resources disease annotations
Description: A viral encephalitis that has material basis in persistent central nervous system infection of the wild-type measles virus (Morbillivirus hominis) characterized by onset of personality or behavioral changes and intellectual deterioriation years after initial infection, followed by progressive decline in motor function, akinetic mutism or coma, and death. Higher incidence or shorter latency periods may be observed in those initially infected under the age of 2 or in cases of intrafamilial transmission.
Identifier: DOID:8970
Synonyms: Dawson's encephalitis; Dawson's inclusion body encephalitis; inclusion body encephalitis, measles; SSPE; subacute sclerosing leukoencephalitis; subacute sclerosing leukoencephalopathy
Parent terms: is a viral encephalitis; is a measles; is a Slow Virus Diseases
Evidence codes: IEA electronic annotation

Associated genes (1):
- acn-1 (Inactive angiotensin-converting enzyme-related protein): implicated via orthology, IEA based on ACE (Hsa)
